Organism: Homo sapiens
Source: Enrichr library Rummagene transcription factors
Set type: gene sets mined from supplementary tables of open-access papers
Resource: https://rummagene.com/

Genes (39):
PKP4, PJA2, PKD1L2, PKM, PKD1L1, PKD2, PLA2G10, PLA2G15, PKP1, PIWIL4, PLA2G1B, PJA1, PKP3, PKD2L2, PKHD1L1, PKN3, PKIG, PKHD1, PLA1A, PLA2G12B, PKNOX1, PKDCC, PKP2, PLA2G12A, PKIB,
PKN1, PIWIL2, PKN2, PKLR, PKD1, PKIA, PKNOX2, PKMYT1, PKD1L3, PLAAT3, PITX3, PIWIL1, PKD2L1, PKDREJ

Gene set: PMC10247733-41408 2023 863 MOESM2 ESM.pdf-387-PITX2 PITX2
Study: PMC10247733
